Organism: Homo sapiens
Source: Enrichr library PFOCR Pathways 2023
Set type: genes read from a pathway figure of a published paper
Resource: https://pfocr.wikipathways.org/

Genes (11):
APOA2, AQP7, CPT2, FABP3, ILK, LPL, MMP1, MMP1A, PLTP, UBC, UCP1

Gene list: PMC4686024 F10
Study: PMC4686024
